Organism: Caenorhabditis elegans
Source: WormEnrichr library Phenotypes WormBase 2018
Set type: genes associated with a phenotype

Genes (20):
mab-9, tni-1, unc-59, rad-54.L2, tln-1, mir-8205, unc-65, unc-11, sdn-1, unc-6, unc-27, mcm-4, unc-45, snt-1, ric-4, egl-31, unc-4, mab-24, unc-108, unc-61

Gene set: backing uncoordinated WBPhenotype:0000352
